# female stress incontinence

Organism: Mus musculus
Source: Alliance of Genome Resources disease annotations
Evidence codes: IEA electronic annotation

Associated genes (1):
- Rgs2 (regulator of G-protein signaling 2): marker via orthology, IEA based on Rgs2 (Rno)

Identifier: DOID:724
Synonyms: female urinary stress incontinence
Parent terms: is a bladder disease; is a Urinary Incontinence, Stress
